# CK2A1/Csnk2a1

Organism: Mus musculus
Source: PTMsigDB
Category: kinase substrate sites curated by PhosphoSitePlus

Substrates and sites (31):
- O70468: S327; S47; S72; S25; S282; T50; T33; S105
- Odc1 (ornithine decarboxylase, structural 1): S303
- Cacna1a (calcium channel, voltage-dependent, P/Q type, alpha 1A subunit): S2363; S2361
- Lpin1 (lipin 1): S285; S287
- Pten (phosphatase and tensin homolog): S370
- Fmr1 (fragile X messenger ribonucleoprotein 1): S499
- Trp53 (transformation related protein 53): S389
- Ptprc (protein tyrosine phosphatase receptor type C): S993; S990; S994; S998
- Nr4a1 (nuclear receptor subfamily 4, group A, member 1): S151
- Nfkbia (nuclear factor of kappa light polypeptide gene enhancer in B cells inhibitor, alpha): S293
- Hdac2 (histone deacetylase 2): S394
- Vamp4 (vesicle-associated membrane protein 4): S30
- Ppm1a (protein phosphatase 1A, magnesium dependent, alpha isoform): S375; S377
- Cacybp (calcyclin binding protein): T184
- Nfe2l1 (nuclear factor, erythroid derived 2,-like 1): S497
- Hsf1 (heat shock factor 1): T142
- Cttn (cortactin): T24
- Q5F4S9: S1184
- Cbx5 (chromobox 5): S11; S14; S97; S12; S13
- Bmal1 (basic helix-loop-helix ARNT like 1): S97; S90
- Pax3 (paired box 3): S205; S209
- Myb (Myb proto-oncogene, transcription factor): S11; S12
- Q03267: T23; S293; S101; S13
- Bid (BH3 interacting domain death agonist): T58
- Sirt1 (sirtuin 1): S164
- Mef2c (myocyte enhancer factor 2C): S59
- Spi1 (Spi-1 proto-oncogene): S148
- Cux1 (cut-like homeobox 1): S1155; S972; S583
- Lrp6 (low density lipoprotein receptor-related protein 6): S1579
- P46099: T23
- Casp9 (caspase 9): S348
